Gene set: nuclear body
Species: Homo sapiens
Database: Harmonizome dataset GO Cellular Component Annotations 2015
Description: Extra-nucleolar nuclear domains usually visualized by confocal microscopy and fluorescent antibodies to specific proteins. (Gene Ontology, GO_0016604)
Link: http://amigo.geneontology.org/amigo/term/GO:0016604
Set type: cellular component

Genes (317):
ABITRAM, ACIN1, AFF2, AK6, AKAP17A, ALKBH5, ALYREF, ANKRD2, ANKS1B, APBB1, APEX1, ARL6IP4, ATPAF2, ATR, ATRX, ATXN2L, BASP1, BLM, BMAL1, CASC3, CASP8AP2, CBX4, CBX5, CBY1, CCNL1,
CCNL2, CD2BP2, CDC5L, CDK12, CDK13, CDK2, CDK9, CHEK2, CHFR, CHTOP, CIART, CIITA, CIRSR, CLK2, CLK3, COIL, COP1, CPSF6, CREBBP, CRNKL1, CSNK1A1, CSTF2, CTR9, CWC22, CXXC1,
DAPK3, DAXX, DDX1, DDX20, DDX39B, DDX3X, DDX42, DDX46, DGKQ, DKC1, DUSP11, DYRK1A, EAF1, EAF2, EFTUD2, EIF3E, EIF4A3, EIF4ENIF1, ELF4, ELL, EP400, FAM76B, FBL, FRG1, FTO,
FYTTD1, GAR1, GATAD2A, GATAD2B, GEMIN2, GEMIN4, GEMIN5, GEMIN6, GEMIN7, GEMIN8, GFI1, GLI2, GLI3, GLIS2, HDAC5, HIF1A, HINFP, HIPK1, HIPK2, HIPK3, HIRA, HNRNPM, HR, HSPB7, ICE1,
ICE2, IFI16, IKBKE, ISG20, KAT6A, KLHL20, KMT2E, LMNA, LRCH4, LSG1, LSM10, LUC7L2, LUC7L3, MAGOH, MAML1, MAML2, MAML3, MAPK7, MAX, MBD1, MDM2, MECOM, MEF2C, MEOX2, METTL3,
MKNK2, MLIP, MORC3, MTDH, MTOR, N4BP1, NACC1, NACC2, NBN, NCOR2, NEK6, NFE2, NHP2, NOC3L, NOLC1, NONO, NOP10, NOP58, NPAT, NR2C1, NRIP1, NSMCE2, NSRP1, NUDT21, NXF1,
NXT1, OGG1, OIP5, PARK7, PATL1, PCGF2, PHAX, PHC1, PHF5A, PIAS1, PIAS2, PIAS4, PIN1, PIP5K1A, PLCB1, PLRG1, PML, PNISR, PNN, POLDIP3, POU4F2, PPARGC1A, PPIG, PPIH, PPP1CC,
PPP1R8, PQBP1, PRPF18, PRPF19, PRPF3, PRPF31, PRPF4, PRPF40A, PRPF40B, PRPF6, PRPF8, PSKH1, PSME4, PSPC1, PTEN, PYHIN1, RAD51, RB1, RBM11, RBM25, RBM27, RBM39, RBM4, RBM8A, RCHY1,
RDM1, RFWD3, RGS14, RING1, RNF2, RNF34, RNF4, RNF6, RNPS1, RPA1, RPA2, RPAIN, RREB1, RSRC1, SAP18, SARNP, SART1, SART3, SATB1, SENP2, SETD1A, SETD1B, SF3A3, SF3B1, SFPQ,
SHQ1, SIRAL1, SIRT1, SKI, SLU7, SMC5, SMC6, SMNDC1, SNRNP70, SNRPC, SON, SP100, SP140, SP3, SPOP, SPRTN, SPTBN4, SQSTM1, SRP54, SRRM1, SRRM2, SRSF1, SRSF10, SRSF2, SRSF4,
SRSF5, SRSF6, SRY, SS18L1, SUMO1, SUMO2, SUMO3, TARDBP, TCF7L2, TDG, TDP2, TENM1, TERT, TFIP11, TGS1, THAP1, THAP7, THOC1, THOC2, THOC3, THOC5, THOC6, THOC7, TIMM50, TOE1,
TOLLIP, TOP3A, TOPBP1, TOPORS, TP53, TP53INP1, TP53INP2, TRIM16, TRIM22, TRIM27, TRIM69, TRIM8, TUT1, U2AF1L4, U2AF2, UBE2I, UBN1, UBOX5, USP7, USPL1, WAC, WBP11, WBP4, WDFY3, WRAP53,
WT1, WTAP, XPO1, YLPM1, YTHDC1, ZBTB1, ZBTB16, ZC3H14, ZC3H8, ZCCHC12, ZMIZ1, ZMYM2, ZNF473, ZNF496, ZNF638, ZNF830, ZPR1
